Organism: Homo sapiens
Source: Harmonizome dataset GAD Gene-Disease Associations
Set type: disease
Association: gene-disease associations curated from genetic association studies
Measurement: genetic association by data aggregation from genome-wide association and other genetic association studies

Genes (102):
- ABCC4 (ATP binding cassette subfamily C member 4 (PEL blood group))
- ACE (angiotensin I converting enzyme)
- ADARB1 (adenosine deaminase RNA specific B1)
- ADARB2 (adenosine deaminase RNA specific B2 (inactive))
- ADGRD1 (adhesion G protein-coupled receptor D1)
- AGT (angiotensinogen)
- AKR1B15 (aldo-keto reductase family 1 member B15)
- APOA1 (apolipoprotein A1)
- APOA4 (apolipoprotein A4)
- APOC1 (apolipoprotein C1)
- APOC3 (apolipoprotein C3)
- APOE (apolipoprotein E)
- ATCAY (ATCAY kinesin light chain interacting caytaxin)
- ATRIP (ATR interacting protein)
- BIN2 (bridging integrator 2)
- C3 (complement C3)
- C4B (complement C4B (Chido/Rodgers blood group))
- CAD (carbamoyl-phosphate synthetase 2, aspartate transcarbamylase, and dihydroorotase)
- CAMK4 (calcium/calmodulin dependent protein kinase IV)
- CARS1 (cysteinyl-tRNA synthetase 1)
- CAT (catalase)
- CBS (cystathionine beta-synthase)
- CCR5 (C-C motif chemokine receptor 5)
- CDH4 (cadherin 4)
- CHIT1 (chitinase 1)
- CHLSN (cholesin)
- COL5A1 (collagen type V alpha 1 chain)
- COL6A3 (collagen type VI alpha 3 chain)
- CXCL8 (C-X-C motif chemokine ligand 8)
- CYP1A1 (cytochrome P450 family 1 subfamily A member 1)
- CYP1B1 (cytochrome P450 family 1 subfamily B member 1)
- DRD4 (dopamine receptor D4)
- DUSP6 (dual specificity phosphatase 6)
- ERCC2 (ERCC excision repair 2, TFIIH core complex helicase subunit)
- F2 (coagulation factor II, thrombin)
- F5 (coagulation factor V)
- F7 (coagulation factor VII)
- FGB (fibrinogen beta chain)
- FOXO1 (forkhead box O1)
- FOXO3 (forkhead box O3)
- GABRB3 (gamma-aminobutyric acid type A receptor subunit beta3)
- GRIN2B (glutamate ionotropic receptor NMDA type subunit 2B)
- GSTM1 (glutathione S-transferase mu 1)
- GSTP1 (glutathione S-transferase pi 1)
- GSTT1 (glutathione S-transferase theta 1)
- HFE (homeostatic iron regulator)
- HMOX1 (heme oxygenase 1)
- HSPA1A (heat shock protein family A (Hsp70) member 1A)
- HSPA1B (heat shock protein family A (Hsp70) member 1B)
- HSPA1L (heat shock protein family A (Hsp70) member 1 like)
- IFNG (interferon gamma)
- IGF2 (insulin like growth factor 2)
- IL10 (interleukin 10)
- IL12A (interleukin 12A)
- IL2 (interleukin 2)
- IL6 (interleukin 6)
- INS (insulin)
- INSR (insulin receptor)
- IRS1 (insulin receptor substrate 1)
- IRS2 (insulin receptor substrate 2)
- ITGA2 (integrin subunit alpha 2)
- ITGB3 (integrin subunit beta 3)
- KL (klotho)
- LPL (lipoprotein lipase)
- MAD1L1 (mitotic arrest deficient 1 like 1)
- MT-ATP6 (mitochondrially encoded ATP synthase 6)
- MT-ND2 (mitochondrially encoded NADH dehydrogenase 2)
- MT-ND3 (mitochondrially encoded NADH dehydrogenase 3)
- MT-TP (mitochondrially encoded tRNA proline)
- MTHFR (methylenetetrahydrofolate reductase)
- NCAM2 (neural cell adhesion molecule 2)
- NLRP1 (NLR family pyrin domain containing 1)
- NRDE2 (NRDE-2, necessary for RNA interference, domain containing)
- NRXN1 (neurexin 1)
- NTHL1 (nth like DNA glycosylase 1)
- PERP (p53 apoptosis effector related to PMP22)
- PIK3CB (phosphatidylinositol-4,5-bisphosphate 3-kinase catalytic subunit beta)
- PIK3CG (phosphatidylinositol-4,5-bisphosphate 3-kinase catalytic subunit gamma)
- PON1 (paraoxonase 1)
- PPARGC1A (PPARG coactivator 1 alpha)
- RASSF7 (Ras association domain family member 7)
- SDAD1 (SDA1 domain containing 1)
- SERPINE1 (serpin family E member 1)
- SHC1 (SHC adaptor protein 1)
- SIRT3 (sirtuin 3)
- SLC38A10 (solute carrier family 38 member 10)
- SLC6A4 (solute carrier family 6 member 4)
- SOD2 (superoxide dismutase 2)
- ST3GAL3 (ST3 beta-galactoside alpha-2,3-sialyltransferase 3)
- STK24 (serine/threonine kinase 24)
- SVEP1 (sushi, von Willebrand factor type A, EGF and pentraxin domain containing 1)
- TAF1 (TATA-box binding protein associated factor 1)
- TBC1D22A (TBC1 domain family member 22A)
- TGFA (transforming growth factor alpha)
- TH (tyrosine hydroxylase)
- TNF (tumor necrosis factor)
- TP53 (tumor protein p53)
- TSC2 (TSC complex subunit 2)
- UVSSA (UV stimulated scaffold protein A)
- VWA5A (von Willebrand factor A domain containing 5A)
- WDR72 (WD repeat domain 72)
- ZNF516 (zinc finger protein 516)

Gene set: longevity
The length of time of an organism's life. (Experimental Factor Ontology, EFO_0004300)
